Organism: Mus musculus
Source: Enrichr library MGI Mammalian Phenotype Level 4 2024
Set type: genes associated with a phenotype
Resource: http://www.informatics.jax.org/

Genes (10):
Dcc, Ephb1, Gap43, Gpr143, Nmnat2, Pax2, Pou4f2, Scrib, Vax1, Vax2

Gene set: Abnormal Optic Nerve Innervation MP:0001332
